# TAS2R1 IDG GPCR ARCHS4 coexpression

Organism: Homo sapiens
Source: Enrichr library ARCHS4 IDG Coexp
Set type: genes whose expression correlates most with the named gene across public RNA-seq samples
Resource: http://amp.pharm.mssm.edu/archs4

Genes (299):
RP11-527L4.9, LRRC37A3, CTA-246H3.8, NSUN4, CDK11A, TBC1D26, GIGYF2, CCDC9, RP11-561O4.1, RP3-477O4.5, SPAM1, VN1R32P, CBY2, RP11-98J23.1, TPPP2, GOLGA8F, CTD-2008P7.6, OR11K1P, FIS1, RP5-860F19.8, CCDC185, DNAJB7, TSKS, PGK2, SOX30,
SH3GL3, GARIN6, GOLGA6C, RP11-294C11.11, ACSBG2, LRRC37A11P, C20orf173, RP11-24M17.5, SPEM2, CCDC196, RP11-613H2.1, TCP11, C20orf141, GOLGA8H, FNDC8, RP11-244K5.6, CIMAP1D, HSFY1P1, NAA10, LRRC37A9P, H1-9P, TEX56P, TBC1D3H, RAD21L1, FAM187B,
FAM238B, CCDC63, DNAJB8, AC130709.1, SPANXN4, TBC1D28, BPIFA3, BOD1L2, GOLGA8K, GOLGA6L3P, SPATA3, PRSS58, AKNAD1, CLK2P1, RP11-526D8.7, LRRC74A, SPATA31D1, RP11-798K23.3, TBC1D3P1, GOLGA8O, RP11-114H24.2, LRTM3, GARIN2, OR2H1, RP11-457D20.2,
CABS1, C21orf140, SPATC1, RP11-249L12.1, HSFY2, AC018638.1, TBC1D3P2, SPATA31C2, TMEM191C, STPG3, SPATA31A1, ZMYND15, RP11-1379J22.7, AKAP4, RP11-483E23.2, RP11-486O13.5, TBC1D3, HNRNPA1P7, AC004987.9, CAPZA3, TBATA, FUNDC2P2, TBC1D3B, RP11-848G14.5, CEP152,
RP11-727F15.14, RP11-403F21.4, LELP1, RP11-261B23.2, OR11H7, RP11-566K19.5, MS4A14, C2orf78, ODF1, GOLGA8G, SPACA4, C16orf82, AXDND1, CRISP2, RP13-254B10.1, RGS22, TPD52L3, ANKRD30BP3, CCDC188, GTF2IP20, RP11-317B17.3, SPATA31E1, RP11-404K5.2, TMPRSS4, C11orf42,
SPATA31D5P, C3orf22, DNAJC4, RP11-402G3.5, TBC1D3D, GOLGA6L22, UBQLN3, RP11-91K8.4, H1-7, PCSK4, TNP1, HSFY1, LOXHD1, MTRNR2L11, ACKR5, GARIN3, KRT33A, MROH5, SPPL2C, U51561.1, GOLGA6L5P, TTLL8, SPATA31D3, MS4A6E, AC109829.1,
GTSF1L, SPANXN5, SPZ1, EVX2, LMNTD2, GOLGA6L7, FAM186A, SPANXD, TBC1D3F, TMEM31, SLFNL1, TSSK6, FAM217A, SPMAP1, SEPTIN4, MED8, CPAP, OR7E156P, UBQLNL, FAM153B, IQCF4P, CTB-134H23.2, TRMT5, ADAM6, SMKR1,
NUPR2, GOLGA2P6, RNF151, NT5DC4, TEKT5, ZDHHC19, MGST3, SPATA31F2P, SPANXN1, FSCB, GOLGA6A, ERICH2, SPATA31A5, SUMO1P1, SRRM5, LRRIQ4, RP11-104H15.12, ATXN3L, SMCP, DUSP21, RP4-641G12.3, RP11-578F21.4, CST13P, HOMER2P2, TNP2,
ZSWIM9, SPDYE10, TP53RK, RP11-360D2.1, UBE2U, RP11-266L9.3, SPATA31C1, RP11-438E8.2, GOLGA6D, OXCT2P1, LRRC37A6P, ACTL7B, TEX44, GTF2IP12, C10orf62, CH507-42P11.2, SPATA31D4, ULK4P1, TEX38, GOLGA6L2, ELOA2, FBXO39, PRR30, ODF2, PRM2,
SPEM1, CALR3, TEX55, RGPD3, TRIM17, RPRD1A, HMGB4, PRSS37, RP4-816N1.8, UBL4B, RGPD8, ALMS1, TBC1D3G, EIF4BP8, GOLGA6L10, GARIN4, TBC1D29P, TXNDC2, KIF2B, SPANXN2, CTAGE1, RP11-291L22.9, C10orf120, AKAP3, RNF148,
HSPA1L, DRICH1, COX8C, RP11-100G15.12, ZNF117, GARIN1B, ENAM, HLA-F, TMCO5B, RNASE11, PLCZ1, SPATA31A3, AP2A1, OR7E101P, RNF133, SPATA31F1, FAM153A, TSSK2, GARIN5B, MARCHF10, TSSK1B, AL121578.7, TSPAN16, TRIM42, HOMER2P1,
ZIM2, SPATA12, ACTRT2, RP11-160C18.2, LRRC37A12P, PRNT, TMCO5A, ZNF232, PPP1R2C, RP11-384K6.6, NEFHP1, GOLGA8T, C22orf46P, ETNK2, GOLGA6B, ANKRD53, PRM1, DCAF1, MYH7B, ACTL7A, CCDC54, RPL23AP65, SPATA32, C16orf78
